Organism: Canis lupus familiaris
Source: Gene Ontology annotations
Aspect: biological process
Evidence codes: IBA biological aspect of ancestor; IEA electronic annotation; IMP mutant phenotype; ISS sequence or structural similarity

Genes annotated directly (5):
- AQP1 (aquaporin 1): involved in, ISS; IEA
- ARHGEF2 (Rho/Rac guanine nucleotide exchange factor 2): involved in, IMP PMID:22711822
- OXSR1 (oxidative stress responsive kinase 1): involved in, IBA; IEA
- STK39 (serine/threonine kinase 39): involved in, IBA; IEA
- WNK1 (WNK lysine deficient protein kinase 1): involved in, IEA

GO term: cellular hyperosmotic response
Any process that results in a change in state or activity of a cell (in terms of movement, secretion, enzyme production, gene expression, etc.) as a result of detection of, or exposure to, a hyperosmotic environment, i.e. an environment with a higher concentration of solutes than the organism or cell.
Identifier: GO:0071474
Synonyms: cellular HOG response; cellular hypertonic response; cellular response to hypertonicity
Parent terms: is a hyperosmotic response; is a cellular response to osmotic stress
